GO term: polyprenal reductase activity
Species: Gallus gallus
Database: Gene Ontology annotations
Description: Catalysis of the reaction: ditrans,polycis-polyprenal+ H+ + NADPH = ditrans,polycis-dolichal+ NADP.
Identifier: GO:0160198
Parent terms: is a oxidoreductase activity, acting on the CH-CH group of donors, NAD or NADP as acceptor
Aspect: molecular function
Evidence codes: IBA biological aspect of ancestor; IEA electronic annotation

Genes annotated directly (1):
- SRD5A3 (steroid 5 alpha-reductase 3): enables, IEA; IBA
